Organism: Mus musculus
Source: miEAA, miRTarBase mature

microRNAs (2):
- mmu-miR-17-5p
- mmu-miR-223-3p

microRNA set: Derl2
